Organism: Homo sapiens
Source: DGIdb

Targets (11):
- EML4 (EMAP like 4): JAX-CKB
- ALK (ALK receptor tyrosine kinase): JAX-CKB
- DDR2 (discoidin domain receptor tyrosine kinase 2): DTC
- ABL1 (ABL proto-oncogene 1, non-receptor tyrosine kinase): inhibitor; ChEMBL, GuideToPharmacology, TALC, TTD
- BCR (BCR activator of RhoGEF and GTPase): inhibitor; TALC
- LCK (LCK proto-oncogene, Src family tyrosine kinase): inhibitor; GuideToPharmacology
- BRAF (B-Raf proto-oncogene, serine/threonine kinase): JAX-CKB
- IDH1 (isocitrate dehydrogenase (NADP(+)) 1): JAX-CKB
- YES1 (YES proto-oncogene 1, Src family tyrosine kinase): inhibitor; DTC, GuideToPharmacology
- VHL (von Hippel-Lindau tumor suppressor): JAX-CKB
- SRC (SRC proto-oncogene, non-receptor tyrosine kinase): inhibitor; ChEMBL, GuideToPharmacology, MyCancerGenome, TALC, TTD

Compound: SARACATINIB
